Organism: Mus musculus
Source: Gene Ontology annotations
Aspect: molecular function
Evidence codes: IBA biological aspect of ancestor; IDA direct assay; IEA electronic annotation; ISO sequence orthology

Genes annotated directly (4):
- Cyp2c37 (cytochrome P450, family 2. subfamily c, polypeptide 37): enables, IDA PMID:9721182; IEA
- Cyp4f15 (cytochrome P450, family 4, subfamily f, polypeptide 15): enables, ISO
- Cyp2d22 (cytochrome P450, family 2, subfamily d, polypeptide 22): enables, ISO
- Cyp1a1 (cytochrome P450, family 1, subfamily a, polypeptide 1): enables, IEA; ISO

Genes annotated directly: enables, IEA (12):
Cyp2c69, Cyp2c55, Cyp2c54, Cyp2c65, Cyp2c50, Cyp2c68, Cyp2c39, Cyp2c38, Cyp2c40, Cyp2c29, Cyp2c66, Cyp2c67

Genes annotated directly: enables, IBA; ISO (6):
- Cyp4f14 (cytochrome P450, family 4, subfamily f, polypeptide 14)
- Cyp4a14 (cytochrome P450, family 4, subfamily a, polypeptide 14)
- Cyp4a10 (cytochrome P450, family 4, subfamily a, polypeptide 10)
- Cyp4a31 (cytochrome P450, family 4, subfamily a, polypeptide 31)
- Cyp4a30b (cytochrome P450, family 4, subfamily a, polypeptide 30b)
- Cyp4a32 (cytochrome P450, family 4, subfamily a, polypeptide 32)

Genes annotated directly: enables, IBA (5):
Cyp4a12a Cyp4a12b Cyp4a29 Cyp4f18 Cyp4f40

Further genes annotated to more specific terms (22):
- Cyp2j12 (cytochrome P450, family 2, subfamily j, polypeptide 12)
- Cyp2a12 (cytochrome P450, family 2, subfamily a, polypeptide 12)
- Cyp2j7 (cytochrome P450, family 2, subfamily j, polypeptide 7)
- Cyp2j5 (cytochrome P450, family 2, subfamily j, polypeptide 5)
- Cyp2a4 (cytochrome P450, family 2, subfamily a, polypeptide 4)
- Cyp2f2 (cytochrome P450, family 2, subfamily f, polypeptide 2)
- Cyp1a2 (cytochrome P450, family 1, subfamily a, polypeptide 2)
- Cyp1b1 (cytochrome P450, family 1, subfamily b, polypeptide 1)
- Cyp2j8 (cytochrome P450, family 2, subfamily j, polypeptide 8)
- Cyp2j11 (cytochrome P450, family 2, subfamily j, polypeptide 11)
- Cyp2a5 (cytochrome P450, family 2, subfamily a, polypeptide 5)
- Cyp2b23 (cytochrome P450, family 2, subfamily b, polypeptide 23)
- Cyp2j6 (cytochrome P450, family 2, subfamily j, polypeptide 6)
- Cyp2b19 (cytochrome P450, family 2, subfamily b, polypeptide 19)
- Cyp2b10 (cytochrome P450, family 2, subfamily b, polypeptide 10)
- Cyp2s1 (cytochrome P450, family 2, subfamily s, polypeptide 1)
- Cyp2t4 (cytochrome P450, family 2, subfamily t, polypeptide 4)
- Cyp2c23 (cytochrome P450, family 2, subfamily c, polypeptide 23)
- Cyp2j13 (cytochrome P450, family 2, subfamily j, polypeptide 13)
- Cyp2j9 (cytochrome P450, family 2, subfamily j, polypeptide 9)
- Cyp2e1 (cytochrome P450, family 2, subfamily e, polypeptide 1)
- Cyp2b9 (cytochrome P450, family 2, subfamily b, polypeptide 9)

GO term: arachidonate monooxygenase activity
Catalysis of the incorporation of one atom from molecular oxygen into arachidonic acid and the reduction of the other atom of oxygen to water.
Identifier: GO:0008391
Synonyms: arachidonic acid monooxygenase activity
Parent terms: is a monooxygenase activity; is a oxidoreductase activity, acting on paired donors, with incorporation or reduction of molecular oxygen
Child terms with annotated genes: arachidonate epoxygenase activity (47)
